# Zfx (zinc finger protein X-linked)

Organism: Mus musculus
Source: DoRothEA
Confidence scale: A (highest, curated) to E (lowest, predicted from motifs or co-expression)

Confidence C, positive mode of regulation (53):
- Add1 (adducin 1)
- Anp32b (acidic nuclear phosphoprotein 32 family member B)
- Arid1b (AT-rich interaction domain 1B)
- Ash2l (ASH2 like histone lysine methyltransferase complex subunit)
- Atg16l2 (autophagy related 16 like 2)
- Cars2 (cysteinyl-tRNA synthetase 2, mitochondrial)
- Cdk13 (cyclin dependent kinase 13)
- Celf1 (CUGBP, Elav-like family member 1)
- Cggbp1 (CGG triplet repeat binding protein 1)
- Creb1 (cAMP responsive element binding protein 1)
- Ddx6 (DEAD-box helicase 6)
- Derl2 (Der1-like domain family, member 2)
- Dgcr8 (DGCR8, microprocessor complex subunit)
- Erbin (Erbb2 interacting protein)
- Fbxl5 (F-box and leucine-rich repeat protein 5)
- Fchsd2 (FCH and double SH3 domains 2)
- Gabpa (GA repeat binding protein, alpha)
- Hnrnpf (heterogeneous nuclear ribonucleoprotein F)
- Ifrd1 (interferon-related developmental regulator 1)
- Klhl21 (kelch-like 21)
- Man2a2 (mannosidase 2, alpha 2)
- Mcm7 (minichromosome maintenance complex component 7)
- Mrpl36 (mitochondrial ribosomal protein L36)
- Msh6 (mutS homolog 6)
- Myadm (myeloid-associated differentiation marker)
- Myo1c (myosin IC)
- Naa38 (N(alpha)-acetyltransferase 38, NatC auxiliary subunit)
- Nelfa (negative elongation factor complex member A, Whsc2)
- Nipbl (NIPBL cohesin loading factor)
- Nsd2 (nuclear receptor binding SET domain protein 2)
- Nup210 (nucleoporin 210)
- Pcgf5 (polycomb group ring finger 5)
- Phf12 (PHD finger protein 12)
- Pogk (pogo transposable element with KRAB domain)
- Pum2 (pumilio RNA-binding family member 2)
- Qrich1 (glutamine-rich 1)
- Rbm33 (RNA binding motif protein 33)
- Rnf4 (ring finger protein 4)
- Rpl22 (ribosomal protein L22)
- Sec22c (SEC22 homolog C, vesicle trafficking protein)
- Setd5 (SET domain containing 5)
- Smad2 (SMAD family member 2)
- Smchd1 (SMC hinge domain containing 1)
- Tead3 (TEA domain family member 3)
- Tent4a (terminal nucleotidyltransferase 4A)
- Ube2d3 (ubiquitin-conjugating enzyme E2D 3)
- Ubxn2a (UBX domain protein 2A)
- Usf2 (upstream transcription factor 2)
- Usp37 (ubiquitin specific peptidase 37)
- Zbtb7a (zinc finger and BTB domain containing 7a)
- Zfp143 (zinc finger protein 143)
- Zfp398 (zinc finger protein 398)
- Zmynd8 (zinc finger, MYND-type containing 8)
